# NCI-H847

Organism: Homo sapiens
Source: Harmonizome dataset Sanger Dependency Map Cancer Cell Line Proteomics
Set type: cell line
Association: gene-cell line associations by differential expression of genes across cell lines
Measurement: protein expression by mass spectrometry

cell line derived from Small Cell Lung Carcinoma Metastasis (Cell Model Passports, SIDM01149)

Higher abundance (98):
ACLY, APMAP, APOE, APOM, ARF4, AURKA, C4A, CHD8, CRNKL1, CTBP2, CTPS1, DCAKD, DCUN1D5, DDX10, DDX6, DHX15, DHX38, DIMT1, EIF2B5, EIF4A1, EIF4A2, EIF4A3, EMG1, ERI3, EYA1,
F2, F5, FABP3, GBP6, GNL3, HDAC2, HMGN3-AS1, HNRNPH3, HSDL1, HSPA12A, ILK, IPO8, ITIH2, KDM1A, KEAP1, KIF2A, KRT1, KRT9, LANCL1, LIG3, LOC100129636, LOC101929355, LOC105373349, LRRK1, LYSMD2,
MED1, MRTO4, MSH6, MYO6, NUCLEOLINP2, PFKM, PKLR, PNO1, POLR2K, PPAT, PRKDC, PRPF38B, PRPF8, PSMD12, PSMD3, RFC3, RFC5, ROMO1, RPA1, RPL15, RPL28, RPL35A, RPS15A, RPS24, RPS9,
SCD5, SERPIND1, SNRNP200, SSBP3, STT3A, TAS2R13, THOC2, THOC3, TMEM33, TMLHE, TRAP1, TRIP13, TRMT6, TUBB8, UBASH3B, UBE2C, VRK1, VTN, WDR82, XAB2, XPO1, XPO5, XRCC5

Lower abundance (94):
- APC2 (APC regulator of Wnt signaling pathway 2)
- ALYREF (Aly/REF export factor)
- TCOF1 (treacle ribosome biogenesis factor 1)
- LEMD3 (LEM domain containing 3)
- UBE2H (ubiquitin conjugating enzyme E2 H)
- WBP11 (WW domain binding protein 11)
- ATP2A1 (ATPase sarcoplasmic/endoplasmic reticulum Ca2+ transporting 1)
- ZC3HAV1 (zinc finger CCCH-type containing, antiviral 1)
- SLIT1 (slit guidance ligand 1)
- GLA (galactosidase alpha)
- NFYB (nuclear transcription factor Y subunit beta)
- TPR (translocated promoter region, nuclear basket protein)
- WAS (WASP actin nucleation promoting factor)
- MTDH (metadherin)
- ETFB (electron transfer flavoprotein subunit beta)
- RAB13 (RAB13, member RAS oncogene family)
- ANXA11 (annexin A11)
- HOXD3 (homeobox D3)
- GOLGB1 (golgin B1)
- NUP153 (nucleoporin 153)
- PLXNA2 (plexin A2)
- ACTN4 (actinin alpha 4)
- RAB11FIP5 (RAB11 family interacting protein 5)
- SMARCC2 (SWI/SNF related BAF chromatin remodeling complex subunit C2)
- PACSIN3 (protein kinase C and casein kinase substrate in neurons 3)
- ERCC4 (ERCC excision repair 4, endonuclease catalytic subunit)
- NT5DC1 (5'-nucleotidase domain containing 1)
- ARHGEF34P (Rho guanine nucleotide exchange factor 34, pseudogene)
- UQCRH (ubiquinol-cytochrome c reductase hinge protein)
- CUX1 (cut like homeobox 1)
- TANC1 (tetratricopeptide repeat, ankyrin repeat and coiled-coil containing 1)
- NKX2-1 (NK2 homeobox 1)
- CHTF18 (chromosome transmission fidelity factor 18)
- SIPA1L3 (signal induced proliferation associated 1 like 3)
- DPY30 (dpy-30 histone methyltransferase complex regulatory subunit)
- LRRC20 (leucine rich repeat containing 20)
- ZNF229 (zinc finger protein 229)
- ACADL (acyl-CoA dehydrogenase long chain)
- TRBV7-6 (T cell receptor beta variable 7-6)
- LAMTOR5 (late endosomal/lysosomal adaptor, MAPK and MTOR activator 5)
- BPNT1 (3'(2'), 5'-bisphosphate nucleotidase 1)
- SF3A1 (splicing factor 3a subunit 1)
- HSPE1 (heat shock protein family E (Hsp10) member 1)
- MIX23 (mitochondrial matrix import factor 23)
- COX19 (cytochrome c oxidase assembly factor COX19)
- NELFE (negative elongation factor complex member E)
- LMNA (lamin A/C)
- POLR2I (RNA polymerase II subunit I)
- XYLB (xylulokinase)
- SNRPD3 (small nuclear ribonucleoprotein D3 polypeptide)
- RABL3 (RAB, member of RAS oncogene family like 3)
- FH (fumarate hydratase)
- MICALL1 (MICAL like 1)
- SLTM (SAFB like transcription modulator)
- AGRN (agrin)
- ENDOG (endonuclease G)
- TXNIP (thioredoxin interacting protein)
- WFIKKN2 (WAP, follistatin/kazal, immunoglobulin, kunitz and netrin domain containing 2)
- EIF1 (eukaryotic translation initiation factor 1)
- LOC100421265
- NECAP1 (NECAP endocytosis associated 1)
- MSN (moesin)
- KRABD3 (KRAB domain containing 3)
- RALGPS2 (Ral GEF with PH domain and SH3 binding motif 2)
- ACBD7 (acyl-CoA binding domain containing 7)
- HYPK (huntingtin interacting protein K)
- PEX1 (peroxisomal biogenesis factor 1)
- CALCOCO1 (calcium binding and coiled-coil domain 1)
- KIF7 (kinesin family member 7)
- TMEM106B (transmembrane protein 106B)
- AP1S2 (adaptor related protein complex 1 subunit sigma 2)
- PHF5A (PHD finger protein 5A)
- SNRPA (small nuclear ribonucleoprotein polypeptide A)
- DIS3L2 (DIS3 like 3'-5' exoribonuclease 2)
- KIF21A (kinesin family member 21A)
- DYNLL1P7 (dynein light chain LC8-type 1 pseudogene 7)
- DDRGK1 (DDRGK domain containing 1)
- SAPCD2 (suppressor APC domain containing 2)
- PML (PML nuclear body scaffold)
- CYCS (cytochrome c, somatic)
- LOC105376559
- PSAP (prosaposin)
- GGCX (gamma-glutamyl carboxylase)
- RAD23A (RAD23 nucleotide excision repair protein A)
- CHTF8 (chromosome transmission fidelity factor 8)
- CLSTN1 (calsyntenin 1)
- CEBPB (CCAAT enhancer binding protein beta)
- NDUFA2 (NADH:ubiquinone oxidoreductase subunit A2)
- TAF5 (TATA-box binding protein associated factor 5)
- EBAG9 (estrogen receptor binding site associated antigen 9)
- CD99 (CD99 molecule (Xg blood group))
- TAF15 (TATA-box binding protein associated factor 15)
- TIMM10B (translocase of inner mitochondrial membrane 10B)
- WDR41 (WD repeat domain 41)

Link: https://cellmodelpassports.sanger.ac.uk/passports/SIDM01149
